increased lung tissue damping
Mus musculus, Mouse Genome Informatics, Mammalian Phenotype annotations of single-gene genotypes

increased value of the respiratory mechanical parameter (G) that is closely related to tissue resistance and reflects the energy dissipation in the lung tissues

Identifier: MP:0011047
Parent terms: is a abnormal lung tissue damping

Genes whose perturbation gives this phenotype (13):
- Adk (adenosine kinase): Adk<em1(IMPC)Ccpcz>/Adk<+>
- Amelx (amelogenin, X-linked): Amelx<em1(IMPC)Ccpcz>/Amelx<em1(IMPC)Ccpcz>
- Cby1 (chibby family member 1, beta catenin antagonist): Cby1<tm1Ktkm>/Cby1<tm1Ktkm> PMID:21049041
- Fam167a (family with sequence similarity 167, member A): Fam167a<em1(IMPC)Ccpcz>/Fam167a<em1(IMPC)Ccpcz>
- Fam185a (family with sequence similarity 185, member A): Fam185a<em1(IMPC)Ccpcz>/Fam185a<em1(IMPC)Ccpcz>
- Fras1 (Fraser extracellular matrix complex subunit 1): Fras1<em1(IMPC)Ccpcz>/Fras1<+>
- Gdf6 (growth differentiation factor 6): Gdf6<em1(IMPC)Ccpcz>/Gdf6<+>
- Krt33a (keratin 33A): Krt33a<em1(IMPC)Ccpcz>/Krt33a<em1(IMPC)Ccpcz>
- Ltn1 (listerin E3 ubiquitin protein ligase 1): Ltn1<tm1b(EUCOMM)Hmgu>/Ltn1<tm1b(EUCOMM)Hmgu>
- Prss57 (serine protease 57): Prss57<em1(IMPC)Ccpcz>/Prss57<em1(IMPC)Ccpcz>
- Rnf208 (ring finger protein 208): Rnf208<em1(IMPC)Ccpcz>/Rnf208<em1(IMPC)Ccpcz>
- Tpsg1 (tryptase gamma 1): Tpsg1<tm1.2Rls>/Tpsg1<tm1.2Rls> PMID:24821729
- Zim1 (zinc finger, imprinted 1): Zim1<em1(IMPC)Ccpcz>/Zim1<em1(IMPC)Ccpcz>
